# Muscle damage

Organism: Homo sapiens
Source: Enrichr library DisGeNET
Set type: genes associated with a disease
Resource: https://www.disgenet.org

Genes (43):
- FHL1 (four and a half LIM domains 1)
- TNFSF10 (TNF superfamily member 10)
- CAPN2 (calpain 2)
- BIRC2 (baculoviral IAP repeat containing 2)
- PPARGC1A (PPARG coactivator 1 alpha)
- HLA-DRB1 (major histocompatibility complex, class II, DR beta 1)
- RYR1 (ryanodine receptor 1)
- MIR223 (microRNA 223)
- IGF2-AS (IGF2 antisense RNA)
- CCR2 (C-C motif chemokine receptor 2)
- SPP1 (secreted phosphoprotein 1)
- ZC4H2 (zinc finger C4H2-type containing)
- TIA1 (TIA1 cytotoxic granule associated RNA binding protein)
- MYLK (myosin light chain kinase)
- CXCL8 (C-X-C motif chemokine ligand 8)
- IL15 (interleukin 15)
- IGF1 (insulin like growth factor 1)
- CCL2 (C-C motif chemokine ligand 2)
- XIRP2 (xin actin binding repeat containing 2)
- HMGB3 (high mobility group box 3)
- MB (myoglobin)
- CTSL (cathepsin L)
- IGFBP3 (insulin like growth factor binding protein 3)
- TSHR (thyroid stimulating hormone receptor)
- NOS1 (nitric oxide synthase 1)
- PRF1 (perforin 1)
- EEF1A2 (eukaryotic translation elongation factor 1 alpha 2)
- HSPA4 (heat shock protein family A (Hsp70) member 4)
- IL6 (interleukin 6)
- EMD (emerin)
- MYLK2 (myosin light chain kinase 2)
- MIP (major intrinsic protein of lens fiber)
- DTNA (dystrobrevin alpha)
- IL10 (interleukin 10)
- GZMB (granzyme B)
- VEGFA (vascular endothelial growth factor A)
- SNTA1 (syntrophin alpha 1)
- FBXO32 (F-box protein 32)
- IGF2 (insulin like growth factor 2)
- MYLK3 (myosin light chain kinase 3)
- DUX4 (double homeobox 4)
- ACTN3 (actinin alpha 3)
- DMD (dystrophin)
